Set: Metastatic Renal Cell Cancer
Species: Homo sapiens
Database: Enrichr library DisGeNET
Set type: genes associated with a disease
Resource: https://www.disgenet.org

Genes (66):
- ABCB1 (ATP binding cassette subfamily B member 1)
- ABCG2 (ATP binding cassette subfamily G member 2 (JR blood group))
- AKT1 (AKT serine/threonine kinase 1)
- APRT (adenine phosphoribosyltransferase)
- AURKA (aurora kinase A)
- CA9 (carbonic anhydrase 9)
- CCL21 (C-C motif chemokine ligand 21)
- CD274 (CD274 molecule)
- CD80 (CD80 molecule)
- COL18A1 (collagen type XVIII alpha 1 chain)
- CRP (C-reactive protein)
- CSF2 (colony stimulating factor 2)
- CYP3A5 (cytochrome P450 family 3 subfamily A member 5)
- DLC1 (DLC1 Rho GTPase activating protein)
- DLEC1 (DLEC1 cilia and flagella associated protein)
- DYNLL1 (dynein light chain LC8-type 1)
- EOMES (eomesodermin)
- EPHA2 (EPH receptor A2)
- EZR (ezrin)
- FLT1 (fms related receptor tyrosine kinase 1)
- FLT3 (fms related receptor tyrosine kinase 3)
- FOXP3 (forkhead box P3)
- GJB1 (gap junction protein beta 1)
- HLA-DOA (major histocompatibility complex, class II, DO alpha)
- HLA-DRB1 (major histocompatibility complex, class II, DR beta 1)
- HMGA1 (high mobility group AT-hook 1)
- ICAM1 (intercellular adhesion molecule 1)
- IFNA1 (interferon alpha 1)
- IFNA13 (interferon alpha 13)
- IFNA2 (interferon alpha 2)
- IL13 (interleukin 13)
- IL15 (interleukin 15)
- IL2 (interleukin 2)
- IL2RA (interleukin 2 receptor subunit alpha)
- IL4 (interleukin 4)
- ISG20 (interferon stimulated exonuclease gene 20)
- KDR (kinase insert domain receptor)
- KRT20 (keratin 20)
- MFAP1 (microfibril associated protein 1)
- MIR215 (microRNA 215)
- MIR942 (microRNA 942)
- MMP2 (matrix metallopeptidase 2)
- MS4A1 (membrane spanning 4-domains A1)
- MTOR (mechanistic target of rapamycin kinase)
- NME1 (NME/NM23 nucleoside diphosphate kinase 1)
- NRP2 (neuropilin 2)
- NUCLEOLIN (nucleolin multifunctional protein)
- PDGFD (platelet derived growth factor D)
- PGF (placental growth factor)
- PIK3CA (phosphatidylinositol-4,5-bisphosphate 3-kinase catalytic subunit alpha)
- PIK3CB (phosphatidylinositol-4,5-bisphosphate 3-kinase catalytic subunit beta)
- PIK3CD (phosphatidylinositol-4,5-bisphosphate 3-kinase catalytic subunit delta)
- PIK3CG (phosphatidylinositol-4,5-bisphosphate 3-kinase catalytic subunit gamma)
- PTEN (phosphatase and tensin homolog)
- PTHLH (parathyroid hormone like hormone)
- RBM45 (RNA binding motif protein 45)
- SMUG1 (single-strand-selective monofunctional uracil-DNA glycosylase 1)
- STAT3 (signal transducer and activator of transcription 3)
- TP53 (tumor protein p53)
- TSC1 (TSC complex subunit 1)
- TYMS (thymidylate synthetase)
- ULK1 (unc-51 like autophagy activating kinase 1)
- VCAM1 (vascular cell adhesion molecule 1)
- VEGFA (vascular endothelial growth factor A)
- VHL (von Hippel-Lindau tumor suppressor)
- XRCC1 (X-ray repair cross complementing 1)
